Organism: Homo sapiens
Source: MSigDB 2026.2.Hs, GO molecular function

Members (11):
BLM, DDX3X, FMR1, FXR1, RAD54L, RECQL, RECQL4, SMARCA1, SMARCAL1, TP53, ZRANB3

Gene set: GOMF_ANNEALING_ACTIVITY
annealing activity
Exact source: GO:0140666
